# G-rich strand telomeric DNA binding

Organism: Canis lupus familiaris
Source: Gene Ontology annotations
Aspect: molecular function
Evidence codes: IBA biological aspect of ancestor; IEA electronic annotation

Binding to G-rich, single-stranded, telomere-associated DNA.

Genes annotated directly (5):
- TERF2IP (TERF2 interacting protein): enables, IEA
- NABP2 (nucleic acid binding protein 2): enables, IEA
- POT1 (protection of telomeres 1): enables, IBA; IEA
- TERF1 (telomeric repeat binding factor 1): enables, IEA
- TERF2 (telomeric repeat binding factor 2): enables, IBA; IEA

Identifier: GO:0098505
Parent terms: is a single-stranded telomeric DNA binding
